# etretinate

Organism: Homo sapiens
Source: DSigDB
Evidence: text mining of abstracts

Genes named with it (86):
- STRA6 (signaling receptor and transporter of retinol STRA6): PMID 21774515, 22467576, 23811822, 21704730, 23839944, 24351038
- NELFCD (negative elongation factor complex member C/D): PMID 22077062, 20039185, 23054344, 24929202, 24813170, 20861477
- COX8C (cytochrome c oxidase subunit 8C): PMID 20065042, 20541701, 21062916, 24343129, 23627357, 22579649
- NSG1 (neuronal vesicle trafficking associated 1): PMID 23349206, 20428830, 24525073, 21278145, 22116467
- TRA (T cell receptor alpha locus): PMID 20164697, 20965228, 20110732, 21381756, 22001906, 23627357
- CYP2B6 (cytochrome P450 family 2 subfamily B member 6): PMID 20063272, 24043786, 20147703, 22145115, 23264745, 22039172
- MAPK3 (mitogen-activated protein kinase 3): PMID 20965228, 21266059, 22545132, 20738421, 21190828, 21190828
- SLC25A20 (solute carrier family 25 member 20): PMID 23230390, 21131950, 23142674, 21726055, 24374552, 24065740
- TNF (tumor necrosis factor): PMID 20541701, 20541701, 22545132, 21872448, 20711265, 22385876
- TGM2 (transglutaminase 2): PMID 21997537, 21997537, 21525755, 21525755, 24850721, 24850721
- IL27 (interleukin 27): PMID 20594950, 22700697, 22700697, 20106535, 23517389, 23405899
- ALDH1A2 (aldehyde dehydrogenase 1 family member A2): PMID 22396766, 24711451, 20110732, 20110732, 21343363, 20134361
- DAND5 (DAN domain BMP antagonist family member 5): PMID 20687958, 23992409, 19538480, 21525755, 21127062
- DHRS3 (dehydrogenase/reductase 3): PMID 21659514, 24005908, 22790594, 23275455, 20618457
- INS (insulin): PMID 21591606, 24995016, 23839944, 21988864, 20717889, 22514573
- HDAC2 (histone deacetylase 2): PMID 19952854, 20965228, 20568894, 21178266, 21178266, 21178266
- GJA1 (gap junction protein alpha 1): PMID 21207319, 23930103, 23930103, 23042455, 23379193, 23379193
- POLR2D (RNA polymerase II subunit D): PMID 23224267, 23224267, 24956283, 22637576, 22574224, 22542753
- STAT3 (signal transducer and activator of transcription 3): PMID 23046857, 23271731, 23271731, 23405899, 24813170, 24813170
- AKR1B1 (aldo-keto reductase family 1 member B): PMID 23483003, 21659514, 21903046, 22826360, 22111835, 20586184
- ESR1 (estrogen receptor 1): PMID 20164697, 23807003, 21903046, 21266059, 22111835, 22056878
- HSD17B6 (hydroxysteroid 17-beta dehydrogenase 6): PMID 22399771, 23362116, 20100834, 23228703, 20382160, 21906690
- DDR2 (discoidin domain receptor tyrosine kinase 2): PMID 20152184, 22009481, 24720764, 19834471, 20371703, 20711265
- CKAP4 (cytoskeleton associated protein 4): PMID 23012475, 22171060, 20552432, 20304090, 20399883, 23778877
- ALDH1A1 (aldehyde dehydrogenase 1 family member A1): PMID 24374552, 24374552, 20054864, 21704731, 22930583, 22222225
- RHO (rhodopsin): PMID 21111842, 21074641, 21091424, 20238012, 24009015, 20552433
- CYP2C8 (cytochrome P450 family 2 subfamily C member 8): PMID 22642120, 20138101, 24588224, 22671526, 22671526, 21988864
- IL2 (interleukin 2): PMID 21464773, 21464773, 22326581, 22326581, 22326581, 22514573
- RARA (retinoic acid receptor alpha): PMID 21232103, 19448158, 24065740, 20368991, 23383387, 20211151
- PNPLA3 (patatin like domain 3, 1-acylglycerol-3-phosphate O-acyltransferase): PMID 22045665, 24105080, 22342903, 23193184, 24670599, 21300871
- REG1A (regenerating family member 1 alpha): PMID 22927072, 19952854, 22542624, 24113379, 23441952, 19808863
- IRF6 (interferon regulatory factor 6): PMID 21658367, 22790594, 21749910, 22204820, 23562973, 22950813
- CD4 (CD4 molecule): PMID 20083674, 20039185, 22296672, 23225884, 19845755, 21968671
- NCOR1 (nuclear receptor corepressor 1): PMID 20006618, 23627357, 20568894, 20836077, 21178266, 22286811
- IL10 (interleukin 10): PMID 24929202, 23225884, 20861477, 21235411, 23562973, 24527865
- AHR (aryl hydrocarbon receptor): PMID 20447676, 21903046, 20190398, 22644701, 24962053, 21111795
- MAPK8 (mitogen-activated protein kinase 8): PMID 19932085, 19932085, 22475870, 22761939, 20976277
- SMYD5 (SMYD family member 5): PMID 20948287, 21278145, 22902328, 23587162, 23748778
- PGP (phosphoglycolate phosphatase): PMID 21485086, 24525073, 21749910, 21600017, 22777117
- CYP26A1 (cytochrome P450 family 26 subfamily A member 1): PMID 24666225, 20658618, 20658618, 20682464, 21807937, 20152184
- PGD (phosphogluconate dehydrogenase): PMID 21316346, 22556214, 24850721, 23981290, 24265455
- CBL (Cbl proto-oncogene): PMID 20015045, 21493923, 21493923, 21704731, 20702748, 22685453
- ESRRB (estrogen related receptor beta): PMID 22700697, 20106535, 22350413, 23443091, 21062916, 24343129
- KRT10 (keratin 10): PMID 22504942, 22504942, 22504942, 21601946, 20382160, 20456496
- IFNG (interferon gamma): PMID 20039185, 20122816, 23054344, 19965837, 24364239
- RBP5 (retinol binding protein 5): PMID 22220202, 22230368, 22815070, 25083100, 25083100, 20843807
- IL4 (interleukin 4): PMID 22806070, 23225884, 24024773, 22777117, 23977003
- CASP3 (caspase 3): PMID 21622882, 22826360, 19912993, 24755119, 21600017, 21241664
- PLAT (plasminogen activator, tissue type): PMID 21596610, 23118518, 19538480, 19538480, 21173077, 19910455
- RHOD (ras homolog family member D): PMID 20552433, 20923672, 20552432, 22399771, 23352167, 24911398
- IL6 (interleukin 6): PMID 23517389, 23517389, 23092137, 22826360, 20861477, 20935208
- VIM (vimentin): PMID 19937743, 24265236, 20729920, 22009481, 20517486, 20507357
- ALDH1B1 (aldehyde dehydrogenase 1 family member B1): PMID 20054864, 24043786, 23132926, 23734995, 21515404, 23791845
- NR3C1 (nuclear receptor subfamily 3 group C member 1): PMID 21072052, 21903046, 22111835, 22001906, 21715325, 21704006
- ATP8A2 (ATPase phospholipid transporting 8A2): PMID 23384448, 24726878, 24755119, 20552428, 19812372
- FOXP3 (forkhead box P3): PMID 20667820, 24929202, 24813170, 19845755, 20861477, 20861477
- VEGFA (vascular endothelial growth factor A): PMID 23554794, 21960553, 24558195, 24558195, 21173077, 19910455
- PPARG (peroxisome proliferator activated receptor gamma): PMID 22703297, 20387030, 20387030, 25023375, 20371684, 20371684
- HFE (homeostatic iron regulator): PMID 21763780, 23359509, 20054864, 24043786, 21278145
- OPTN (optineurin): PMID 23012475, 21793939, 23630397, 22607296, 20552421, 20711265
- RBP3 (retinol binding protein 3): PMID 20238012, 21935947, 20700542, 20729920, 22009481, 20190398
- PHETA1 (PH domain containing endocytic trafficking adaptor 1): PMID 23839944, 23988655, 24915613, 21782034, 24670599, 20618457
- LEP (leptin): PMID 20371609, 24105080, 21704006, 23193184, 22531980, 21300871
- CYCS (cytochrome c, somatic): PMID 20065042, 21933888, 21763457, 22573912, 24343129
- ABCA1 (ATP binding cassette subfamily A member 1): PMID 20480185, 24273224, 21835806, 21187470, 23602051, 21241664
- LRAT (lecithin retinol acyltransferase): PMID 23349206, 24351038, 23688744, 21285397, 22815070, 22637576
- TTR (transthyretin): PMID 24956283, 20878269, 21591606, 20138974, 22015466, 23378454
- KDM5A (lysine demethylase 5A): PMID 22815070, 22815070, 22580571, 22574224, 22045665, 20702525
- IFNA1 (interferon alpha 1): PMID 20638241, 21811588, 21697485, 23112959, 22140256, 23175366
- CD68 (CD68 molecule): PMID 22415012, 20507357, 21749910, 22186234, 22037258
- CYGB (cytoglobin): PMID 22347780, 23289296, 22466160, 23297354, 20606468, 22020119
- POLD4 (DNA polymerase delta 4, accessory subunit): PMID 24460286, 22545132, 23441952, 19834471, 23602051, 21241664
- PCNA (proliferating cell nuclear antigen): PMID 23768617, 23349206, 20190398, 20711265, 20467116
- TP53 (tumor protein p53): PMID 23840687, 20182546, 20973756, 21659514, 19676051, 23659121
- BFAR (bifunctional apoptosis regulator): PMID 24169962, 22556214, 22579649, 24498423, 24498423, 23981290
- ROS1 (ROS proto-oncogene 1, receptor tyrosine kinase): PMID 21237137, 22989704, 19912993, 24755119, 24644403, 24566867
- RPE (ribulose-5-phosphate-3-epimerase): PMID 23847313, 20574023, 24970255, 21936790, 24644403, 21447403
- RNASEH2A (ribonuclease H2 subunit A): PMID 21266059, 24813170, 24813170, 24982334, 24982334, 19812349
- PDSS1 (decaprenyl diphosphate synthase subunit 1): PMID 23589857, 21364553, 24303996, 20695457, 20207472, 20717889
- BCO1 (beta-carotene oxygenase 1): PMID 20470748, 20573961, 20061533, 22147584, 24106281
- MPO (myeloperoxidase): PMID 23899542, 22186234, 23044340, 23585226, 24614237
- RDH10 (retinol dehydrogenase 10): PMID 23267101, 23267101, 21930923, 21930923, 22077479, 20563989
- IGFBP1 (insulin like growth factor binding protein 1): PMID 22514573, 22514573, 20537156, 21519922, 22531980, 23951127
- PML (PML nuclear body scaffold): PMID 24687338, 23118518, 22941525, 24451252, 20826193
- ALDH1A3 (aldehyde dehydrogenase 1 family member A3): PMID 20134361, 20709019, 21515404, 21621639, 23591992
- GRN (granulin precursor): PMID 21704730, 22735453, 24819461, 20552428, 21967062
